Transcription factor: ZNF611 (zinc finger protein 611)
Species: Homo sapiens
Database: ChEA3 tissue library, skin
Content: genes co-expressed with the factor in samples of this tissue

Co-expressed genes (300):
IL12RB1, MTO1, NIBAN3, ZNF157, C5AR2, OLA1P3, HCAR1, KIF6, RP11-307A17.2, SLC7A7, RP1L1, AP4S1, CTCFL, ZBTB8B, ADGRD2, TMEM145, ZNF713, RP5-1198O20.5, SCIMP, ANKLE1, SAG, C2orf81, CCDC200, CTC-281F24.3, LY9,
MRPS17P1, PNLIPRP1, TMEM266, ARL11, FRRS1L, CYB5R5, VAV1, CTD-2554C21.2, ZNF674, HAMP, CEACAM8, ZNF844, RASGRP3, MEFV, RP11-586D19.1, CFAP92, ZNF382, ETF1P2, CABP4, TMEM105, IGHVII-30-43, C4BPB, DACT3, MYCBPAP, PDZD7,
CA5A, KCTD19, IGHVII-20-3, DIRAS2, KCNJ14, CATIP, ACOT11, ZNF8, SLC11A1, F2RL3, IZUMO2, LAT2, SIDT1, TRIM73, MAP4K1, HINFP, MBD5, AC131263.1, CTD-2521M24.4, NCMAP, ST8SIA5, C12orf60, C5AR1, KCNB1, ZNF556,
MIA2, EFCAB12, LAIR1, SLC27A5, ZNF766, ZNF7, SPIB, MCF2L2, PKD1L2, NECTIN4-AS1, ZNF506, SULT2A1, ZNF383, SLC19A3, CFAP97D1, ZNF396, SPC25, KLB, YWHAQP5, TSLIG3C, NUGGC, C8orf34, FCN1, ZC3H12D, FTLP6,
C12orf76, RP11-111M22.2, ANXA13, PTGES3L, A1BG, AC156455.2, SSTR2, NPFFR1, ZNF169, RP11-169L17.3, MORN3, KIR3DX1, RP11-347C12.3, ZNF793, AC004824.1, AC004824.2, SLC35E3, GTF2IRD2, RAD51D, MDS2, IYD, AC090154.1, FCAR, GRM7, BTNL9,
CEACAM22P, PDE4C, RP11-346I3.2, LRTOMT, CLNK, AP3B2, ZNF554, C2orf92, SLC13A5, SPN, AP006285.1, AP006285.2, AL645728.1, DNAJC5B, FAM227A, STMND1, TMEM150B, RP11-270M14.1, CHST12, AC069542.1, HSPE1P10, AL049794.1, AC008264.4, SMYD4, KCNG4,
ZNF19, CHRNB4, RP11-58E21.1, ZBP1, LRCH3, TMEM213, TERB1, RP11-124D2.7, CTB-134H23.3, RDH16, SNX29P2, NMNAT1, ZNF283, PPP5D1P, MAS1, AC016712.1, FANCD2OS, TRMT10B, TCF23, LRMDA, GTF2IP11, MPLKIP, IZUMO1, RPS6KL1, RPS6KA5,
FAM47E, GALR1, SLC14A2, AC105339.1, PLA2G2C, RP11-347J14.4, ESR2, PABIR3, SPACA6, SLC26A8, CATSPERG, SFXN2, CCDC90B, AL353898.1, ELOCP33, WDR31, CASP16P, LRRC57, LILRB1, CHRM5, USHBP1, ZNF445, CATSPERB, AC009967.3, BCAS4,
SLC28A2, ATP1A4, AL691477.1, ZNF774, RP11-646I6.3, ACTG1P9, AARD, CPAMD8, RP11-153M7.3, CFAP107, GUSBP5, CYP1A2, CMB9-22P13.1, HRH4, RP1-76C18.1, ACSM2A, PDE6A, RP11-286N22.8, CCDC30, ACBD7, AC005086.2, AC007347.1, RHEX, PCCA, PLEKHD1,
FBXL18, RP11-231P20.2, CAPS, CLN3, TLCD3B, FBXW10, RP5-1000K24.2, BNIP3P28, RILPL2, CTSW, AC074019.2, MSH5, CEP89, LINC03042, TAC4, RPL7P41, PSPN, UGT2B4, RP11-551L14.4, PRAM1, TRPM6, AC007040.11, ZNF587, OR7E94P, ZNF619,
SLC25A16, RP4-701O16.5, GTF2IP7, AC073065.3, ZNF347, GNRHR2, KCNA7, CFAP74, SRARP, TPTE2P2, MYT1L, KLHL6, SEPTIN7P2, RP3-449O17.1, CNKSR3, ZNF765, ST18, ZNF785, RP11-624J6.2, RHOH, CDC20B, RP11-44D5.1, CTB-159G17.4, COL28A1, RP1-217P22.2,
VSIG1, LASP1NB, FRMPD1, ZNF788P, HEMK1, EML6, AC004953.1, ANKRD62, CHRNA7, ASB18, PCDHGA1, HERC2P8, AC110926.4, ABCC6, WDR97, AC017081.1, AC017081.3, FFAR2, LGSN, HERC2P5, KLRG1, HERC4, TOGARAM2, SLC12A3, CTB-159G17.3
